Organism: Bos taurus
Source: Gene Ontology annotations
Aspect: molecular function
Evidence codes: IEA electronic annotation; ISS sequence or structural similarity

Genes annotated directly (1):
- TGM2 (transglutaminase 2): enables, ISS; IEA

GO term: peptide dopaminyltransferase activity
Catalysis of the reaction: dopamine + L-glutaminyl-[protein] = 5-dopaminyl-L-glutamyl-[protein] + NH4+.
Identifier: GO:0120296
Parent terms: is a acyltransferase activity, transferring groups other than amino-acyl groups
Child terms with annotated genes: histone dopaminyltransferase activity (1)
